Organism: Mus musculus
Source: RegNetwork

Targets (3):
- Ccnd1 (cyclin D1)
- Myc (Myc proto-oncogene, bHLH transcription factor)
- Ppard (peroxisome proliferator activator receptor delta)

Regulator: Jup (junction plakoglobin)
